HP_SOLITARY_MEDIAN_MAXILLARY_CENTRAL_INCISOR
Homo sapiens, MSigDB 2026.2.Hs, Human Phenotype Ontology

Solitary median maxillary central incisor. A single maxillary central incisor positioned in the midline with morphological symmetry of the crown and bordered by lateral incisors. [PMID:19125428]

Exact source: HP:0006315

Members (32):
- ANKRD11 (ankyrin repeat domain 11)
- BCOR (BCL6 corepressor)
- CDON (cell adhesion associated, oncogene regulated)
- CNOT1 (CCR4-NOT transcription complex subunit 1)
- CRIPTO (cripto, EGF-CFC family member)
- CTNNB1 (catenin beta 1)
- DISP1 (dispatched RND transporter family member 1)
- DLL1 (delta like canonical Notch ligand 1)
- EVC (EvC ciliary complex subunit 1)
- EVC2 (EvC ciliary complex subunit 2)
- FGF8 (fibroblast growth factor 8)
- FGFR1 (fibroblast growth factor receptor 1)
- FOXH1 (forkhead box H1)
- GAS1 (growth arrest specific 1)
- GLI2 (GLI family zinc finger 2)
- MID1 (midline 1)
- NAV3 (neuron navigator 3)
- NODAL (nodal growth differentiation factor)
- PLCH1 (phospholipase C eta 1)
- PTCH1 (patched 1)
- SHH (sonic hedgehog signaling molecule)
- SIX3 (SIX homeobox 3)
- SMAD2 (SMAD family member 2)
- SMC1A (structural maintenance of chromosomes 1A)
- STAG2 (STAG2 cohesin complex component)
- STIL (STIL centriolar assembly protein)
- SUFU (SUFU negative regulator of hedgehog signaling)
- TBC1D32 (TBC1 domain family member 32)
- TGIF1 (TGFB induced factor homeobox 1)
- TSHZ3 (teashirt zinc finger homeobox 3)
- ZIC2 (Zic family zinc finger 2)
- ZRSR2 (zinc finger CCCH-type, RNA binding motif and serine/arginine rich 2)
